Poly I-C
Homo sapiens, Harmonizome dataset CTD Gene-Chemical Interactions

A mismatched double-stranded RNA with one strand being a polymer of inosinic acid, the other a polymer of cytidylic acid. (Chemical Entities of Biological Interest Ontology, CHEBI_84491)

Link: http://ctdbase.org/detail.go?type=chem&acc=D011070
Set type: chemical
Association: gene-chemical associations by manual literature curation
Measurement: association by literature curation

Genes (46):
BAX, BCL2, BID, BIRC5, CASP3, CASP8, CASP9, CCL11, CCL2, CCL3, CCL4, CCL5, CD40, CD80, CD83, CD86, CSF2, CXCL1, CXCL8, CXCL9, F11R, FMR1, IFNB1, IFNG, IGF1,
IGFBP3, IL10, IL12B, IL1B, IL6, IRF3, KLRK1, MAP3K11, MAPK1, MAPK3, NFKBIA, NOS2, P2RX7, P2RY2, PTGS2, RELA, STAT3, TLR3, TNF, TNFSF10, TP53
